# intracellular water homeostasis

Organism: Xenopus laevis
Source: Gene Ontology annotations
Aspect: biological process
Evidence codes: IEA electronic annotation

A homeostatic process involved in the maintenance of a steady state level of water within a cell.

Genes annotated directly (2):
- aqp4.L (aquaporin 4 L homeolog): acts upstream of or within, IEA
- XB5993457.S (provisional ortholog of aquaporin 4 S homeolog): acts upstream of or within, IEA

Identifier: GO:0009992
Synonyms: cellular water homeostasis
Parent terms: is a cell volume homeostasis; is a intracellular chemical homeostasis
